Organism: Escherichia coli K-12
Source: Gene Ontology annotations
Aspect: molecular function
Evidence codes: EXP inferred from experiment; IEA electronic annotation

Genes annotated directly (1):
- suhB (Nus factor SuhB): enables, EXP PMID:10747806; EXP PMID:8002619; IEA

GO term: inositol monophosphate phosphatase activity
Catalysis of the reaction: myo-inositol phosphate + H2O = myo-inositol + phosphate.
Identifier: GO:0052834
Parent terms: is a inositol phosphate phosphatase activity
Child terms with annotated genes: inositol monophosphate 1-phosphatase activity (1); inositol monophosphate 3-phosphatase activity (1)
